TAF5L (Homo sapiens): relations recorded in MSigDB transcription factor motif sets

TAF5L has its expression controlled by ELK1; FOXA1; FOXD1; FOXF2; FOXQ1; GABPA; GABPB2; MEF2A; RORA; SRF.